Organism: Rattus norvegicus
Source: Rat Genome Database disease ontology annotations
Evidence codes: ISO sequence orthology

Genes annotated directly (1):
- Csnk1d (casein kinase 1, delta): ISO from ClinVar; ISO from OMIM

Disease: advanced sleep phase syndrome 2
An advanced sleep phase syndrome that has material basis in heterozygous mutation in the CSNK1D gene on chromosome 17q25.
Identifier: DOID:0110012
Synonyms: familial advanced sleep phase syndrome 2; FASPS2
Parent terms: is a advanced sleep phase syndrome
